Organism: Mus musculus
Source: Enrichr library Allen Brain Atlas
Set type: genes expressed above or below the brain average in a brain structure
Resource: http://www.brain-map.org/

Up-regulated or higher (301):
Cdh23, Fgfr1, Allc, Rbm38, Fibin, Fbxo32, Hsd17b7, Mrpl35, Nup210, Insl5, Ints1, Gpr132, Blmh, Arhgef10l, Tnn, Slc20a1, Elmo1, Dnd1, Zhx1, Scnn1g, Sdcbp, Grn, Tsfm, Atp6v0a1, Pik3r4,
Mrpl45, Rab30, Sec16b, Fbxo8, Gpr137, Rnps1, Med27, Gls, Lrsam1, Gfi1b, Irx2, Adamts2, C14ORF37, Brca2, Hmga1, Patz1, Gnat2, Trappc5, Ropn1l, Ghrhr, Aldoc, TAS2R7, Golga5, NAT6, Kank4,
Myom3, Caskin2, Fam163a, Slc19a1, Ank1, Wfdc1, Tubgcp3, Slitrk6, Plekhf2, Vps37a, Taf13, Deptor, Tssk4, Traf7, Ahnak, Tbrg4, Tars1, Glcci1, Chrm2, Metap1d, Mapk9, Pnpo, Mab21l2, Aarsd1, Hgd,
Csnk1g2, Rpgrip1l, Bckdk, Rnf115, Hif3a, Sema3e, A1bg, Ankrd33, Dll1, Slc25a3, Pdlim2, Tfpi, Fastkd5, Fez2, Phkb, Fabp3, Wdr72, Osbpl5, Stmn3, Osbpl6, Snrpd2, Carmil2, Nherf2, Usp48, Phactr3,
Zfp521, Spata7, Tmed4, Ldlrap1, Hook3, Clec12a, Vps52, Rorc, Mrps22, Pnpla2, Agap1, Crtac1, Cfap68, St3gal4, Gprc5b, Aig1, Mark4, Kmt5c, Rnd2, Spag1, Tmem161b, Impg1, Pknox1, Vps37c, Utrn,
Pcbp3, Trip4, Crebzf, Slc6a12, Efnb1, Pcdhb16, Srgap3, Elf4, Col27a1, Ppcdc, Tmem184b, Alms1, Dnajc15, Rabepk, St3gal3, Ccdc127, Pde9a, Pak1, Pacsin2, Iqcj, Zfyve19, Abca7, Kif18b, Chd2, Pelo,
Irx1, Slc27a4, Emilin2, Egf, Picalm, Ppp2r5b, Rtn2, Gtf3c2, Abcc12, Tor1aip2, Cox4i1, Mns1, Kdm4b, Shcbp1, Pars2, Grik1, Arhgap17, Brms1l, Chaf1a, Vasp, Elmo3, Dhrs11, Gys1, Hes7, Nefl,
Stk11ip, Crip3, Scarb1, Cntnap4, Vars1, Aldh16a1, Ubash3a, Phldb2, Tmlhe, Gfod1, Neu2, Oasl2, Abhd11, Pttg1ip, Myo1c, Emd, Lama1, Bpifb1, P2ry13, Fars2, Ntf5, Cep120, Col9a1, C16ORF52, Sptlc3,
Apba1, Cotl1, Tmcc2, Rbm11, Itgb5, Slc7a5, Slc25a5, Myo1f, Alx3, Top3b, Gmps, Mcm3, Psmg3, Folr2, Asb6, Whamm, Tcf12, Adss1, Clrn3, Hectd2, Panx2, Tgfb3, Daam2, Fam98c, C2ORF42,
Usp16, Fstl1, Tln1, Rassf2, Ndufb9, Alkbh3, C1ORF74, Ints3, Slc36a4, Anln, Acrbp, Dnlz, Kcnc4, Eif4a3, Wdr46, Bend5, Spp1, Mgat5, Shroom1, Ctsz, Ephb3, Ethe1, Glp1r, Clca2, Pou2af3,
Cacng1, Bcan, Usp21, Dcdc2a, Csdc2, P2rx2, Rfx7, Agap3, Tas1r1, Etv6, Ccnh, Crhr1, Arr3, Sytl4, Pex14, Dnajc5g, Esrrg, ZNF764, Slc12a3, Paics, Idh2, Idh1, Sipa1l2, Phlda1, Snap91,
SULT1C3, St6galnac4, Ppox, Ubl5, St3gal1, Wnt3, Myo1a, Pde8a, Rnf208, Foxd4, Cabp7, Ttl, Cdk2ap1, Glrx5, Sirt5, Anxa5, Ube2v1, Cish, Pglyrp2, Tex11, Pcmtd1, Col18a1, Rnf152, Edem1, Anxa4,
Dennd5a

Down-regulated or lower (300):
Sema6c, Krt75, Ajap1, Rcn1, Sra1, Cgref1, Gad2, Odf1, Gas7, Rasgrf2, Nr4a3, Grid1, Srsf7, Celf5, Ap1s2, Tmem8b, Gda, Cck, Tmem163, Limk1, Ptprk, Gabra3, C2ORF40, Atxn3, Ltbr,
Rab3c, Ogfrl1, Gpc5, Galnt13, Msrb3, LOC730159, Kcnk5, Hexa, Galk2, Psme2, Ssx2ip, Apex1, Tox, Ubtd1, Ttc4, Galnt14, Kremen2, Ly6h, Pgm5, Odad2, Gad1, Arhgef11, Tmem91, Cpne4, Hrh3,
Tubb2b, Necab3, Lratd1, Angel1, Pds5a, Dnai1, Sphkap, Hmcn1, Plxdc2, Plpp5, Doc2b, Bpnt2, Hsdl1, Tusc3, Septin9, Ndufb11, Zfp365, Cfap184, Gins2, Tmod1, Gpn1, Gdf11, Il7r, Rgr, Zdhhc17,
Cyth3, Pkp2, Large1, Lypd6, Phactr2, Sertad1, Astn2, Trpc3, Phax, Cuedc1, Pgm2l1, Lrrc36, Ro60, Pcdhga5, Susd4, Adcy2, Adck2, Pnck, Lepr, Vwc2, Ccdc82, Clstn2, Nsun7, Dusp9, Adam21,
Cacng8, Cenpw, Fcamr, Esyt3, Rccd1, Naaa, Shisal1, Cntn4, Ddah1, Panx1, Cdh19, Dlgap2, Cdh13, Rgs2, Pter, Ormdl2, C1ORF146, Srebf2, Csrnp3, C11ORF63, Pcdh11x, Nsmce3, Htr1b, Stk32c, Zfp512b,
Mtif3, Dkk3, Slc25a14, Id4, Bag4, Apbb1ip, Prss46, Adamts13, Cadps2, Ctsg, Drc5, Lypd1, Rab9b, Gpr162, Coch, Slc41a1, Serpinb7, Dlg2, Ccdc80, Il36g, Ttll8, Zmym6, Trerf1, Tcerg1l, Khnyn,
Hnrnpa2b1, S100a13, Trim55, Ubxn2b, Slc26a9, Antxrl, Shisa7, Septin8, Synpr, Rsf1, Magi3, Tsnaxip1, Zmynd10, Rab39b, St8sia4, ZNF483, Tet3, Ier5l, Robo1, Bmp2k, Rps16, Calhm6, Insyn2a, Arhgap20, Pwwp3b,
FCGR1A, Kcns3, Gnb4, Mrpl38, Samd14, Pbld1, Ppp1r3g, Rtl3, Pcdh20, Scube2, Camk1, Nptx1, Fdxacb1, Bmper, Necab1, Slitrk1, Edem3, H2ac15, Qtrt2, Pef1, Ogfod1, Anks1, Qtrt1, Vrk1, Zfp92,
Med9, Nog, Gpbp1, Rev3l, Gprasp1, Nell1, Ppp1r11, Syt14, Hus1b, Map3k15, Alk, Inpp4b, Prrg2, Gnai1, Zic3, Astn1, ZNF408, Ar, Tnmd, Atp8a1, Gria1, Grid2, Cbln2, Calb1, Adam12,
Thsd7a, Cog7, Tmie, Pfkfb4, Gdpd1, Pxdn, Penk, RPS4Y1, Lrfn2, Fxyd6, Slitrk4, Esr1, Zfp335, Kif26a, Cntn5, Gpr12, Ubr1, Rims3, Tpd52l1, Map3k14, Rdm1, Grm1, Fam72a, Tet1, Neil2,
Nudt19, Cgn, Dynlrb2, Nwd1, Cbl, Grm7, Sfmbt2, Cux2, Rgs9, Shld2, Pcdhgc4, Dlk2, Spz1, Gramd4, Slc32a1, Rwdd2a, Ptprg, Mtch1, DYNLT1, Tekt5, Por, Gap43, Fstl5, Gabbr1, Gstm2,
Kcns2, Atf1, Gemin8, Pramel13, Mrtfa, Cdh4, Kif3a, Trhde, Ctbp2, Rdh11, Meig1, Msc, Prkcg, Spats2l, St6galnac2, Gkn1, Slc15a5, Fstl4, Stag3, Ctnnd2, Fxyd7, Khdrbs2, Gstcd, Sesn3, Atp2b4

Gene list: r3 part of medial pontine nuclei
